# regulation of cellular response to insulin stimulus (GO:1900076)

Organism: Homo sapiens
Source: miEAA, GO Annotations indirect mature

microRNAs (83):
hsa-miR-6750-5p hsa-miR-181c-5p hsa-miR-519d-3p hsa-miR-6772-3p hsa-miR-8059 hsa-miR-513a-3p hsa-miR-498-5p hsa-miR-6817-3p hsa-miR-519d-5p hsa-miR-130b-3p hsa-miR-6892-3p hsa-miR-7515 hsa-miR-615-3p hsa-miR-215-5p hsa-miR-505-3p hsa-miR-3120-3p hsa-miR-1-3p hsa-miR-93-5p hsa-miR-6749-3p hsa-miR-27b-3p hsa-miR-138-5p hsa-miR-130a-3p hsa-miR-20a-5p hsa-miR-181d-5p hsa-miR-4713-5p
hsa-miR-200c-3p hsa-miR-3183 hsa-let-7a-5p hsa-miR-6885-3p hsa-miR-4282 hsa-miR-548e-5p hsa-miR-200b-3p hsa-miR-3179 hsa-miR-6864-5p hsa-miR-6873-3p hsa-miR-27a-3p hsa-miR-218-5p hsa-miR-192-5p hsa-miR-429 hsa-miR-6845-3p hsa-miR-106b-5p hsa-miR-1185-5p hsa-miR-647 hsa-miR-7853-5p hsa-miR-137-3p hsa-miR-6769b-3p hsa-miR-2276-5p hsa-miR-26b-5p hsa-miR-642a-5p hsa-miR-34a-5p
hsa-miR-513c-3p hsa-miR-6762-3p hsa-miR-204-5p hsa-miR-2116-3p hsa-miR-181b-5p hsa-miR-889-5p hsa-miR-3158-5p hsa-miR-17-5p hsa-miR-604 hsa-miR-483-3p hsa-miR-105-5p hsa-miR-22-3p hsa-miR-4471 hsa-miR-129-5p hsa-miR-4723-3p hsa-miR-26a-5p hsa-let-7d-5p hsa-miR-539-5p hsa-miR-142-3p hsa-miR-6822-5p hsa-miR-3185 hsa-miR-1297 hsa-miR-7110-3p hsa-miR-5697 hsa-miR-532-3p
hsa-miR-193b-3p hsa-miR-181a-5p hsa-miR-150-5p hsa-miR-544a hsa-miR-4465 hsa-miR-20b-5p hsa-miR-4469 hsa-miR-3606-3p
